Organism: Danio rerio
Source: ZFIN single-gene phenotypes, by affected structure or process
Aspect: biological process

Genes whose perturbation gives this phenotype (6):
- cdc6 (cell division cycle 6 homolog (S. cerevisiae)): (increased occurrence) cdc6<tsu4305/tsu4305> ZDB-PUB-171007-1
- chaf1b (chromatin assembly factor 1, subunit B): (temporally extended) chaf1b<t24412/t24412> (TU) ZDB-PUB-071227-18
- fbl (fibrillarin rRNA 2'-O-methyltransferase): (process quality) fbl<hi2581Tg/hi2581Tg> ZDB-PUB-180227-2
- lmna (lamin A): (duration) WT + MO5-lmna ZDB-PUB-110512-13; (duration) WT + MO3-lmna ZDB-PUB-110512-13
- pes1 (pescadillo ribosomal biogenesis factor 1): (arrested) pes<vu166/vu166> (AB) ZDB-PUB-120306-13
- rrp7a (ribosomal RNA processing 7 homolog A): (disrupted) rrp7a<sa11429/sa11429> (AB/TL) ZDB-PUB-201120-149

Phenotype: mitotic S phase
The cell cycle phase, following G1, during which DNA synthesis takes place as part of a mitotic cell cycle.
Identifier: GO:0000084
Synonyms: S phase of mitotic cell cycle; S-phase of mitotic cell cycle
Parent terms: is a S phase; part of mitotic interphase
